Pathway: MHC class II antigen presentation
Species: Rattus norvegicus
Database: Reactome, Enrichment Map gene sets
Identifier: 10186131
Note: members projected from human orthologs

Genes (121):
Actr10, Actr1a, Actr1b, Ap1b1, Ap1g1, Ap1m1, Ap1m2, Ap1s1, Ap1s2, Ap1s3, Ap2a1, Ap2a2, Ap2b1, Ap2m1, Ap2s1, Arf1, Canx, Capza1, Capza2, Capza3, Capzb, Cd74, Cenpe, Clta, Cltc,
Cts7l2, Ctsa, Ctsb, Ctsc, Ctsd, Ctse, Ctsf, Ctsh, Ctsk, Ctsl, Ctso, Ctss, Dctn1, Dctn2, Dctn3l1, Dctn4, Dctn5, Dctn6, Dnm1, Dnm2, Dnm3, Dync1h1, Dync1i1, Dync1i2, Dync1li1,
Dync1li2, Dynll1, Dynll2, Ifi30, Kif11, Kif12, Kif13b, Kif15, Kif16b, Kif18a, Kif18b, Kif19, Kif1a, Kif1b, Kif1c, Kif20a, Kif20b, Kif21a, Kif21b, Kif22, Kif23, Kif26a, Kif26b, Kif27, Kif28,
Kif2a, Kif2b, Kif2c, Kif3a, Kif3b, Kif3c, Kif4a, Kif4b, Kif5a, Kif5b, Kif6, Kif9, Kifap3, Kifc1, Kifc2, Klc1, Klc2, Klc3, Klc4, Lag3, Lgmn, Osbpl1a, Rab7a, Racgap1, Rilp,
RT1-Ba, RT1-Bb, RT1-Da, RT1-Db1, RT1-Db2, RT1-DMa, RT1-DMb, RT1-DOa, RT1-DOb, RT1-Ha, RT1-Hb-ps1, Sar1b, Sec13, Sec23a, Sec24a, Sec24b, Sec24c, Sec24d, Sec31a, Sh3gl2, Sptbn2
